Organism: Homo sapiens
Source: GenCC gene-disease validity submissions

Genes (3):
- KANK1 (KN motif and ankyrin repeat domains 1): supportive (autosomal recessive, Orphanet) PMID:16301218
- ADD3 (adducin 3): supportive (autosomal recessive, Orphanet) PMID:23836506
- GAD1 (glutamate decarboxylase 1): supportive (autosomal recessive, Orphanet) PMID:15571623

Disease: spastic quadriplegic cerebral palsy
Identifier: MONDO:0016215
